Set: PMC6948325-8616373.f9.xlsx-Sheet1-Down-regulated Genes Between LADA Group And Control Group Identified In Table 1
Species: Homo sapiens
Database: Enrichr library Rummagene signatures
Study: PMC6948325
Set type: gene sets mined from supplementary tables of open-access papers
Resource: https://rummagene.com/

Labelled down (68):
AFAP1 AGAP1 AMOT AP1S3 BAALC BNC2 BOD1L1 CCND1 CDCP1 CHD7 DDX3Y DICER1 DLG5 DNAH10 EFNA5 EIF1AX EIF1AY EPB41L4A FBLN2 FEZ1 GAS1 HK2 HLA-DQA1 HLA-DQA2 HOMER1
IGF2R IRF6 ITPR2 JMJD1C LGALS9 LGALS9B LGALS9C LY75 LY75-CD302 MYRF NCAM1 NEO1 NINL NOMO1 NOMO2 NOMO3 NTRK1 PALLD PARVA PCDH1 PODXL PRF1 PTPRK PTPRM RAB38
RANBP2 RAPGEF2 S100B SERPINE2 SPTY2D1 SUSD2 TCAF1 TCF4 TENM1 TGFBR3 TIAM2 TMEM191B TMEM191C UBR1 USP9Y UTRN VLDLR ZBTB16
